Organism: Macaca mulatta
Source: Gene Ontology annotations
Aspect: molecular function
Evidence codes: IBA biological aspect of ancestor; IEA electronic annotation; ISS sequence or structural similarity

Genes annotated directly (5):
- APLNR (apelin receptor): enables, IEA; ISS
- GPR37: enables, IBA; IEA
- GPR37L1: enables, IEA; IBA
- MLNR (motilin receptor): enables, IBA; IEA
- CRHR2 (corticotropin releasing hormone receptor 2): enables, IEA; IBA

Genes annotated directly: enables, IEA (13):
TACR1, GRPR, OPRM1, OPRK1, NMBR, S1PR2, KISS1R, OPRD1, TACR3, GPR171, BRS3, GLP1R, OPRL1

Genes annotated directly: enables, IBA (17):
LGR6, FSHR, LTB4R, SCTR, LTB4R2, VIPR2, ADCYAP1R1, TSHR, VIPR1, PTH1R, GHRHR, CRHR1, GIPR, RXFP2, LHCGR, PTH2R, RXFP1

Further genes annotated to more specific terms (76):
- A0A1D5RJZ6
- A0A1I7Q488
- A0A5F8AGU4
- AGTR1 (angiotensin II receptor type 1)
- AGTR2 (angiotensin II receptor type 2)
- AGTRAP (angiotensin II receptor associated protein)
- AVPR1A (arginine vasopressin receptor 1A)
- AVPR1B (arginine vasopressin receptor 1B)
- AVPR2 (arginine vasopressin receptor 2)
- BDKRB1 (bradykinin receptor B1)
- BDKRB2 (bradykinin receptor B2)
- CALCR (calcitonin receptor)
- CALCRL (calcitonin receptor like receptor)
- CCKAR (cholecystokinin A receptor)
- CCKBR (cholecystokinin B receptor)
- CYSLTR1 (cysteinyl leukotriene receptor 1)
- CYSLTR2 (cysteinyl leukotriene receptor 2)
- EDNRA (endothelin receptor type A)
- EDNRB (endothelin receptor type B)
- F2R (coagulation factor II thrombin receptor)
- F2RL1 (F2R like trypsin receptor 1)
- F2RL2 (coagulation factor II thrombin receptor like 2)
- F2RL3 (F2R like thrombin or trypsin receptor 3)
- F7GAL1
- FPR1
- FPR2
- FPR3
- GALR1 (galanin receptor 1)
- GALR2 (galanin receptor 2)
- GALR3 (galanin receptor 3)
- GCGR (glucagon receptor)
- GLP2R
- GPR139
- GPR143
- GPR83
- GPR84
- HCRTR1 (hypocretin receptor 1)
- HCRTR2 (hypocretin receptor 2)
- INPP5K (inositol polyphosphate-5-phosphatase K)
- LOC114675571
- MAS1
- MC1R (melanocortin 1 receptor)
- MC3R (melanocortin 3 receptor)
- MC4R (melanocortin 4 receptor)
- MC5R (melanocortin 5 receptor)
- MCHR2 (melanin concentrating hormone receptor 2)
- NLRP6 (NLR family pyrin domain containing 6)
- NMUR1 (neuromedin U receptor 1)
- NMUR2 (neuromedin U receptor 2)
- NPBWR1 (neuropeptides B and W receptor 1)
- NPFFR1 (neuropeptide FF receptor 1)
- NPFFR2 (neuropeptide FF receptor 2)
- NPSR1 (neuropeptide S receptor 1)
- NPY1R (neuropeptide Y receptor Y1)
- NPY2R (neuropeptide Y receptor Y2)
- NPY4R (neuropeptide Y receptor Y4)
- NPY5R (neuropeptide Y receptor Y5)
- NTSR1 (neurotensin receptor 1)
- NTSR2 (neurotensin receptor 2)
- OXTR (oxytocin receptor)
- PRLHR (prolactin releasing hormone receptor)
- PROKR1 (prokineticin receptor 1)
- PROKR2 (prokineticin receptor 2)
- QRFPR
- RAMP1 (receptor activity modifying protein 1)
- RAMP2 (receptor activity modifying protein 2)
- RAMP3 (receptor activity modifying protein 3)
- RXFP3
- RXFP4
- SSTR1 (somatostatin receptor 1)
- SSTR2 (somatostatin receptor 2)
- SSTR3 (somatostatin receptor 3)
- SSTR4 (somatostatin receptor 4)
- SSTR5 (somatostatin receptor 5)
- TACR2 (tachykinin receptor 2)
- UTS2R (urotensin 2 receptor)

GO term: G protein-coupled peptide receptor activity
Combining with a peptide and transmitting the signal across the membrane by activating an associated G-protein; promotes the exchange of GDP for GTP on the alpha subunit of a heterotrimeric G-protein complex.
Identifier: GO:0008528
Synonyms: G protein coupled peptide receptor activity; G-protein coupled peptide receptor activity; peptide receptor activity, G protein coupled; peptide receptor activity, G-protein coupled
Parent terms: is a peptide receptor activity; is a G protein-coupled receptor activity
Child terms with annotated genes: angiotensin receptor activity (4); urotensin II receptor activity (2); nociceptin receptor activity (1); proteinase-activated receptor activity (4); bradykinin receptor activity (2); cholecystokinin receptor activity (2); endothelin receptor activity (2); glucagon receptor activity (3); melanocortin receptor activity (7); N-formyl peptide receptor activity (4); oxytocin receptor activity (1); vasopressin receptor activity (7); neuropeptide receptor activity (48); gastrin receptor activity (1); orexin receptor activity (2); G protein-coupled enkephalin receptor activity (1); dynorphin receptor activity (1); glucagon-like peptide 1 receptor activity (1); apelin receptor activity (1); calcitonin family receptor activity (5)
